Organism: Homo sapiens
Source: Rat Genome Database disease ontology annotations
Evidence codes: ISO sequence orthology

Genes annotated directly (11):
- ATF6 (activating transcription factor 6): ISO PMID:31007149
- BECN1 (beclin 1): ISO PMID:31007149
- CASP12 (caspase 12 (gene/pseudogene)): ISO PMID:31007149
- DDIT3 (DNA damage inducible transcript 3): ISO PMID:31007149
- DLL4 (delta like canonical Notch ligand 4): disease progression, ISO PMID:28147322
- EIF2AK3 (eukaryotic translation initiation factor 2 alpha kinase 3): ISO PMID:31007149
- ERN1 (endoplasmic reticulum to nucleus signaling 1): ISO PMID:31007149
- FAS (Fas cell surface death receptor): ISO PMID:23934157
- HSPA5 (heat shock protein family A (Hsp70) member 5): ISO PMID:31007149
- MAP1LC3B (microtubule associated protein 1 light chain 3 beta): ISO PMID:31007149
- RPS6 (ribosomal protein S6): ISO PMID:31007149

Disease: Temporomandibular Joint Osteoarthritis
A progressive, degenerative joint disease of the temporomandibular joint, resulting from biomechanical stress.
Identifier: DOID:9008022
Parent terms: is a osteoarthritis; is a Temporomandibular Joint Disorders
